CHD3
Homo sapiens, Enrichr library huMAP

Set type: proteins that physically interact with the named protein or belong to its complex
Resource: http://proteincomplexes.org/

Genes (12):
CDK2AP1, CHD4, GATAD2A, GATAD2B, HDAC2, MBD2, MBD3, MTA3, RBBP4, RBBP7, ZBTB2, ZNF219
